ANKRD30B (Homo sapiens): relations recorded in curated interaction databases

ANKRD30B interacts with ANKRD30A (BioGRID) [PMID 33961781]; CFAP299 (BioGRID) [PMID 33961781]; PRKN (BioGRID) [PMID 35256949]; RECQL4 (BioGRID) [PMID 29229926]; TRIM44 (IntAct/BioGRID) [PMID 28514442, 33961781].